Phenotype: hippocampus pyramidal cell degeneration
Species: Mus musculus
Database: Mouse Genome Informatics, Mammalian Phenotype annotations of single-gene genotypes
Description: a retrogressive impairment or destruction of a multipolar projection neuron in the hippocampus pyramidal cell layer
Identifier: MP:0010014
Synonyms: hippocampal pyramidal cell degeneration; hippocampus pyramidal neuron degeneration
Parent terms: is a abnormal hippocampus pyramidal cell morphology

Genes whose perturbation gives this phenotype (4):
- Gmppa (GDP-mannose pyrophosphorylase A): Gmppa<tm1d(EUCOMM)Wtsi>/Gmppa<tm1d(EUCOMM)Wtsi> PMID:33755596
- Slc1a2 (solute carrier family 1 (glial high affinity glutamate transporter), member 2): Slc1a2<tm1Kta>/Slc1a2<tm1Kta> PMID:12904478
- Clcn7 (chloride channel, voltage-sensitive 7): Clcn7<tm5.1Tjj>/Clcn7<tm5.1Tjj> PMID:24820037
- Trib2 (tribbles pseudokinase 2): Trib2<Tg(Thy1-Trh/APP*)2.1Ingm>/Trib2<Tg(Thy1-Trh/APP*)2.1Ingm> PMID:21900558
